BIOCARTA_RANBP2_PATHWAY
Homo sapiens, MSigDB C2, Enrichment Map gene sets

Genes (7):
HDAC1, MDM2, PIAS1, PIAS2, RAN, RANBP2, SUMO1
